Human mastadenovirus D membrane glycoprotein E3 CR1-beta (gene: E3)
Homo sapiens, Enrichr library Virus-Host PPI P-HIPSTer 2020

Set type: human proteins that interact, or are predicted to interact, with a virus or viral protein
Resource: http://phipster.org/

Genes (179):
ARRB2, NEXN, IGFN1, ARL11, CD300C, RAB41, PARP4, GNAI1, SEPTIN2, ESR1, DSCAM, MYBPHL, ITGA4, MFAP3L, PSMD4, FLNA, GNAO1, IGFBP7, UBC, RAD23B, CADM2, ECT2, MPZ, IGSF11, NRG2,
PDGFRL, PALLD, IL18BP, HEPACAM, ICOS, EEF1A1, IL40, NCAM1, MYBPC2, VSTM5, RERG, SLAMF6, RABL6, CD200R1L, UBD, MPZL2, ARF6, HSPG2, SMAD3, FN1, RAB25, TRGV3, IGSF5, CSNK2A1, LSAMP,
SRPK2, LILRB5, HMCN1, GNAS, TMIGD1, FGFR4, KALRN, DSCAML1, CD80, IGDCC3, ATM, RAPH1, LRRC24, VSIG2, EGFR, GNAL, B2M, RAB13, BRCA1, GNAQ, EZR, FASLG, CD200R1, VSTM2L, CDK2,
GPA33, ESAM, BARD1, CRTAM, TREML2, BTNL10P, MYOM1, GRB2, RALA, LIG4, CHL1, CLMP, ADGRA3, ARF4, RHOT2, VSTM4, FSTL4, UNC5C, DYNC1LI1, CEACAM16, RAB9B, SIGLECL1, TRB, GNA11, CEACAM20,
SRC, CD84, NEO1, TP53, STAT1, RAB8A, CEACAM21, PXDN, SCN4B, ALPK2, CEACAM18, IGLON5, JAM2, MILR1, ALPK3, ERAS, RAB29, TTN, IL1RAPL1, KIT, MSN, GNAI3, PSG5, GNA14, XRCC1,
BTNL9, MUSK, VCPIP1, DIAPH1, FLNB, CD300A, ARL1, CD8A, CTNNB1, SPEG, HLA-C, HMCN2, PRTG, FCRLA, GSK3B, PFAS, DTX3, TRIB3, PXDNL, RAB40AL, STAT3, ARHGEF4, ARL15, ITGB1, FCAMR,
PAXIP1, SIRPB2, BAG3, KIR3DS1, RFC1, TRA, ALB, FGFR1, RAB33A, ARL14, TRIM23, KAZALD1, NKIRAS2, NPM1, VARS1, PARP1, LILRB1, VSTM2B, SIRT1, JAM3, RAB34, ROR2, SIGLEC6, PAPLN, CD7,
NBN, VCAM1, FGFRL1, LILRB2
